Gene set: TEAD1
Species: Homo sapiens
Database: Harmonizome dataset JASPAR Predicted Transcription Factor Targets
Description: TEA domain family member 1 (SV40 transcriptional enhancer factor). This gene encodes a ubiquitous transcriptional enhancer factor that is a member of the TEA/ATTS domain family. This protein directs the transactivation of a wide variety of genes and, in placental cells, also acts as a transcriptional repressor. Mutations in this gene cause Sveinsson's chorioretinal atrophy. Additional transcript variants have been described but their full-length natures have not been experimentally verified. [provided by RefSeq, May 2010] (NCBI Entrez Gene Database, 7003)
Link: http://www.ncbi.nlm.nih.gov/gene/7003
Set type: transcription factor
Association: target gene-transcription factor associations predicted using known transcription factor binding site motifs
Measurement: association by computational motif search

Genes (1541):
TECRL, C1QTNF9, CST3, AARD, CIB4, CC2D2A, VPS54, SERINC3, PGA4, FGGY, BIN3, GIMAP4, GP5, TEX30, LRRC3, SULT1A1, GUCA2B, PALS1, ATG2A, UBE3B, ZNF566, NR2F1, FAM25A, ADK, GSK3B,
NR2F2, PKDCC, KCNJ9, RPLP1, ATF7, DHX16, RNF7, CDH22, CELA2A, MT1A, CXorf58, ANGPT1, LHX3, MYH1, AMY2A, FRG1, RAI14, RPL36A-HNRNPH2, H3-5, FLVCR1, DDAH2, ENPP7, TICAM2, C4BPA, ALDH3B2,
PROZ, SAA2, JMJD8, OTOF, CA11, RSPO1, SFN, YOD1, MAGEE2, SPATA45, TAX1BP1, CCDC81, SPMAP2, PRKD2, MAFG, TRAM2, SBNO2, CYTH3, KYAT3, KLHL41, SPX, NT5DC2, CLCF1, CYP4X1, ZMYND15,
PRF1, CYLD, FADD, KCNJ18, ZNF430, RAB11FIP3, TOMM40, SLC22A3, RASSF8, PVR, ZNF396, ATP6V1G2-DDX39B, RBMXL1, DHRS7B, CDCP1, MFAP3, TCFL5, LY6S-AS1, SCEL, URM1, SBSN, CALB2, MFNG, DHX40, ELMO3,
MED24, PLG, COX6C, GNAI3, PIK3R6, PCP2, LTBP2, TEX101, DHRS13, NCLN, RASSF6, GABRG2, SOAT1, C2CD2, ROPN1B, ESRP1, DOK6, IPPK, CTTNBP2, C12orf71, MCM9, NAIP, NCKAP1, CXCL1, LMBRD1,
CDK2, ZNF445, FAM110A, SH3TC2, EEF2K, TUBA3E, CCDC185, SEMA4A, PRR5L, SNTB1, SPRR2G, EEF2KMT, SLC6A2, ACSM2B, WWTR1, GCNT2, B3GNT1, CAMKV, RASSF5, MSANTD1, SLC4A5, FTCD, SAMTOR, OCLN, OXR1,
NDC80, METTL8, ZNF398, FCMR, HCP5, PTK2, TAT, MAP2K5, MBD1, WARS1, CYP3A4, CD200R1L, PTPN21, SKIDA1, CES4A, MPP4, FOXP1, ERVV-2, CCDC77, DDX39B, NFIX, CLEC1B, ZNF765, MRPL38, CLDND2,
YAE1, ZFP57, HACL1, PDE8B, SLC44A4, CD300LB, CCNG1, SUMF2, FSTL5, DNA2, PHB2, MLLT3, MELTF, CORO1C, CCL20, LRRC10B, VAMP2, STARD13, ZNF680, CYB5R3, PPP1R27, RIN2, SIGLEC14, CASP10, TRPV6,
CDHR2, FTSJ1, TMCC2, ARMCX3, P2RY6, SIAH1, LRP4, RSPO4, MCC, NUP133, PLEKHA7, GLCE, GRPEL2, AVPR1A, SCN7A, STK11, PGPEP1L, HSDL2, MAX, PSMD11, PTPRE, TMEM243, SRPX, RBP2, MBOAT2,
MOAP1, ZC3H15, HCG26, IL1R2, TDRD5, AMPD1, PRKACG, SRF, NSD2, MAGEF1, CAP2, HLA-E, REG1B, NPR3, ZHX1, KRT85, NPAS4, ADGRF1, SMIM14, RPL37, NAGA, COL9A1, TRAF3IP2, HBP1, UBE4A,
KDM4E, FEV, PLA2G2F, PIP5KL1, ARID1A, LCE2C, TRANK1, SCG5, LRRC8A, VAC14, S100A7A, MX2, ATP5F1B, AKAP6, SNRPC, NDUFB11, JDP2, TSEN15, RNASE1, TRIM26, PXDN, HYDIN, SMG5, DPYSL3, OTX2,
SLC38A5, RBFOX1, VSIR, RASGRF1, AMER1, KIAA1671, TRPM3, CLVS2, DEFB121, IFITM3, GYPB, ZNF529, DDX41, IQCF5, NDRG2, GLE1, HCRTR2, PFKFB4, KCNQ4, FOLR2, HEATR5A, PALM2AKAP2, PRPF4, MIEF2, MLST8,
CARD16, IL24, BRD2, GRIA1, MNT, PROCA1, TTF1, SLC47A2, GNA11, NUDT5, SYT15, NUDCD3, TRIM66, TGFB2, SYT14, URGCP, TNNI3K, SAFB2, CYP2C8, COL15A1, CHD1L, MRPL39, GORASP2, ELOB, ADAM32,
FGD5, PGGT1B, PAM16, KCP, LMAN2, PLOD2, CLK1, CPE, ZNF83, MGRN1, DCP2, ID4, RASIP1, RELCH, TES, ADAM20, NGLY1, HYCC1, DNASE1, MEF2C, ZNF383, NBPF14, SLAMF8, THG1L, ALDH3B1,
PLXNB2, ISG20, CLEC4D, A2ML1, MCTP2, LCP2, B4GALT4, EIF4A1, ACAD8, SLC22A13, SMARCD3, GSTA3, VCX3B, SYT4, CCDC116, HPX, NEBL, ST13, OFD1, FHAD1, CYP27A1, MID1, RPL39L, SPECC1, F3,
NCR1, PPP3R2, HMGA2, DAAM2, FGF5, IRS4, SMARCA2, TMEM88, CYSLTR1, PI4KA, FOXD4L1, SPEM2, EPGN, CCNB1, LDHD, BPIFB2, AGO2, METTL13, NDC1, UBE2QL1, CTSA, LY6E, GBA1, TSHZ2, UBE3A,
RTL3, DDX23, HTATIP2, POLR3H, KRT7, TBC1D9B, GNL1, MRGPRE, NOD1, GOPC, PNPLA1, SLC6A4, IL36B, DYSF, VARS1, GBP6, LRFN3, SPATC1, CA14, FXYD6, CALCOCO1, MYORG, TF, ZNF324B, IKBKE,
DCPH1, OAS3, PGM1, SPINT2, PCDH11X, MAG, SCAPER, TRIM43B, HYAL1, LYG2, PDLIM5, JAKMIP2, TAFA3, CMTM3, ZNF117, PIP5K1C, NCOA4, CYP7A1, SMG1, EIF2AK2, LETMD1, AZGP1, MAP3K3, SPESP1, MFSD1,
DMRTC1B, TENT2, ACTL7B, CHD4, KRT32, PGA3, CDIN1, DISP2, APOL1, NISCH, PLPP5, IL12B, KLK1, LTBR, CCN1, PSME2, MEN1, MYO1E, BLCAP, PCMTD2, SPINK9, MYL7, RADIL, PNPLA4, GATA2,
PTPN6, GRAP2, UGT1A4, LOC401242, ELP6, DFFB, RMDN2, MBD3L4, TMEM100, PPP1R12A, PISD, RABIF, AKT1, CEACAM3, NCAPD2, MARK2, RNF39, GTF3C3, PGLYRP4, RHOH, ALPP, NF1, EPPIN-WFDC6, MAMDC2, AGBL4,
MPZ, SPRR2E, SLC18A3, SAG, LIAS, CCL22, NOL9, FHIP2B, PBK, STON1-GTF2A1L, ZNF284, VAMP7, NOAZFP, ABCB5, TMEM105, H1-5, SLC6A20, CRIP1, COLEC10, ADAMTS12, EML4, NEDD8, WNT1, CFH, ALOXE3,
PPFIBP2, ZNF513, SATB1, CCL7, SLC45A3, PABIR2, KRTAP10-11, CLPS, SLC45A2, MYCT1, RALB, KDM5A, ZNF324, PLGRKT, LRRC31, FOXP2, C10orf90, PAGE2, OCM, NMUR1, ZNF845, ACKR4, UGT1A9, KCNMB3, DARS1,
KCNAB1, STX7, PHACTR4, DENND1A, MEGF10, ARX, TGFB1I1, POGZ, ATXN7L1, FHL2, NFS1, DGKB, YDJC, ZNF675, C4orf36, ANGEL2, CPED1, FGD3, B3GNT8, DEFA4, EHMT2, KIF2A, DHCR24, USP2, FAM111B,
ZSCAN9, COL4A4, ARHGEF9, IL34, TRIM43, SETD4, LCE6A, CLDN11, CNMD, CAV3, BEX4, ZNF585A, INCA1, TMEM258, PRB1, C16orf89, CLXN, A2M, LMNTD1, ID3, TNXB, DNAJC16, PIGO, TP53INP1, ACTRT1,
CHN2, HAVCR1, AGPAT4, DONSON, CREB3, MRPL57, AKAP13, APOL2, SNRPA1, IFT46, ATN1, SLC4A7, WDR81, ZNF879, TNS1, MTURN, INSL6, ACKR1, GCNT4, GLIPR1, WDR5B, THOC2, CTNNA2, MGAT2, RAB40AL,
SLC17A4, MIEF1, ATP13A4, MCM10, NXNL2, GRIP1, SSTR1, GOLGA1, RPAP1, FUT5, TFDP2, XCL1, RAMP3, DACT2, NDST3, HAL, MAP7, NAT1, TIMP3, THBS4, CCN2, STN1, NLRP8, LAT2, CLEC4M,
NMNAT3, DOK2, SLC22A14, CYTIP, CCNO, ACP1, ZCCHC13, ISY1-RAB43, LIF, PWP2, ITSN1, SAXO6, TMEM160, APOBEC4, PUS3, C1orf52, STX11, MALT1, C1orf210, FMR1NB, PIAS1, OR2F1, CILP, IL23A, RPS25,
TKTL1, SPATA25, NEU1, FHL1, TMPRSS7, CNTD1, PNO1, APBB1, CANX, SLC2A9, VGLL4, SFTA2, DPF1, OSBP, BRCA2, DPEP1, BSND, CLDN10, TAF1C, BBC3, HAND1, PODNL1, KLHL33, GPR158, ACSM6,
RAD23B, LGALS7, ZNF493, FPR1, IL12RB1, WIPF1, CLDN14, SIGLEC12, MYADM, GPHRB, ESF1, VCF2, GJA3, COMMD1, RACK1, CHPF2, UNC13D, CDA, TM2D3, ZNF649, SIRT2, TNMD, ZNF544, IFT27, LHX8,
NEDD4L, CYP3A7, NEDD8-MDP1, DEK, KLF6, PTPRB, TXNDC9, SERPINA4, RARB, FMR1, TMEM147, EMP1, BMERB1, AOC3, PLA2G4B, PAGE2B, MBNL2, EIF2A, C2orf42, UBD, TBC1D3, LAMB3, AZU1, TNFRSF1B, OAT,
IL6, AHSA2P, MEDAG, SPINK13, PDGFD, NR5A2, FBXO15, ERV3-1, IGFALS, EPHA2, UBAC1, FLOT1, PDE1C, ITPKA, LGALS7B, DLD, PTGIS, LPAR6, PDILT, CYP4F8, GLRA2, FGFBP2, FDXACB1, PHACTR3, CCRL2,
CYP2W1, MGAM, CHADL, CLVS1, GK, ARHGEF7, NFRKB, DMRTC1, SULT1B1, UGT8, HIBCH, VPS45, ASPH, CCL11, MIR1915HG, PFKM, FAM86C1P, KCND2, PAX8, TOMM20, OR2L13, SEMA5B, APOLD1, POU6F2, PCDH19,
RHCE, FAM25C, AFF3, MEOX1, GK5, TRIM40, ZNF813, RRAS2, HGF, ZNF234, RFLNB, SLC52A1, ERCC1, MRPL42, MYOZ1, JRK, SEMA6C, PWWP2A, CHAT, CDK16, ANK2, DNAJB13, NDST4, RBM14-RBM4, TMEM171,
TCOF1, CYP11B1, SLC25A26, TNFRSF13C, AWAT1, TPM3, TLR9, ZNF275, H2BW2, NEIL2, PFKFB2, TCF19, LUM, RO60, ZNF426, TNNC1, SPRYD3, RBM14, MIR3687-1, RBBP5, CLRN2, FBXL19, B3GALT1, CTSZ, MAOB,
RTN3, CCT6B, SMYD3, ZNF556, PACRG, GPHA2, DLG2, AMY2B, RHOBTB2, MAGEB6, SEZ6L2, HRH2, MAPRE2, UBQLNL, GPR20, UBAP1, REXO1L1P, KANK2, CD36, WDSUB1, ADIPOQ, SYNJ2BP-COX16, CREBZF, PRAF2, BTBD8,
AKT1S1, VPS39, MSLN, DCN, SLA, SYDE1, EIF2B1, CRB2, PLXNB1, SLC25A25, COL20A1, NOX5, DMD, ZNF804A, GABRA3, HCRTR1, KRTAP10-9, DNAJB7, PLAAT2, SPRED3, ZNF581, ZNF716, TMED6, SNX2, KCNC2,
RUNX1T1, AKAP4, DDX60, CLN6, TAF15, CCR1, DCAF5, IHH, PWWP3B, PHACTR2, COL6A5, MRPS14, CNKSR2, SOX17, ADAM2, SOX5, PXDNL, ZNF441, MOSMO, C15orf32, PEX13, BUD23, BMX, ASB5, DTHD1,
CFAP77, DYNLT5, CDKL3, POFUT4, GNB2, PRL, NHERF2, TSSK4, DERL1, ABLIM1, HTR1F, ZBTB12, CDRT15L2, CNTF, KCNJ4, CUL4B, MYH6, TRAPPC2L, UBE2G2, KIRREL3, KCNJ15, MTREX, ADORA3, MYOM2, AZI2,
PLCH1, PCDHB7, MMP3, GLTPD2, CARINH, ZNF257, PLPP4, STAT4, TRIM68, RASL10B, HRH3, ESR1, DDX60L, SP110, IFNA21, MATN3, RPH3AL, MITF, ARHGAP9, SYCE3, PRPSAP2, EFCAB13, SLC16A1, MECP2, PRRC2A,
ZNF185, GTPBP6, KDM4C, MB, KRT74, SERINC2, MYBPH, MUSTN1, PRKCZ, NTN5, KRT14, SLFN13, INTS4, PLA2G2A, SYNPR, ZNF92, AKAP19, SLC22A9, ROPN1, MARCO, AJUBA, WASHC2A, ATF7IP2, TRIM59, UPF3B,
SLC9C1, DCTD, SCD5, NDUFC2, TOE1, H2AX, LIMK2, ACAT1, TFRC, IFNA4, ZNF695, EID1, MTERF3, KRT12, ABCC11, PSD2, MAGEB3, WWC2, MDC1, SCGB2B2, TMEM176A, OLFML1, USP20, TGM1, IL22RA2,
FBF1, DUSP11, SHC1, SIRPB1, ITGAE, UBE2W, GGT6, LINC00685, BZW2, OTUD4, LRRC59, POLR2I, AKR1A1, WNT6, ATP5PF, DNAH8, TRHDE, KCTD2, FCHO2, ZNF471, IFT56, EGFLAM, PDE4D, FAM177A1, ANKRD29,
DMTN, TRMT10B, THNSL2, ZNF681, SERPINB8, ISY1, NOSTRIN, EIF5A2, LACRT, SERTAD3, EFNA1, SLC30A10, KCNE4, ATP10A, TNS2, TNFSF11, THY1, WNT4, BUB1, PLS1, SLC22A12, TMEM205, RGL2, PIGT, EIF3F,
BSDC1, PENK, SLC6A13, CORO2A, PPP2CB, CCAR1, AKNA, DAB2IP, PRR29, AGPAT1, PPEF1, PGA5, ITGA10, LCMT1, CUL9, GNG13, TTPA, FCRLA, PPP1R14C, ULK1, BCR, C6, TRIM17, LRRC8D, NKAIN3,
CDH18, KCNA1, IARS1, CGB7, S100B, KIF5B, CYP19A1, SMARCAD1, GJB6, ZNF266, HEPHL1, ADAM8, CLEC4A, CREB5, AICDA, MATCAP2, TUBE1, VMO1, ZNF677, EPB41L4B, BABAM1, ACTA2, ZNF678, SFTPA1, SIAH3,
GCLC, MIR3648-1, MLF1, STARD3, HOXB13, MYH7, SIAE, PLEKHB1, DYNC1I2, IDI1, NXF1, INSC, TNKS, GRM4, PDLIM4, SH2D4A, FUT3, CHRNA2, CADPS2, IL4, SIRPA, RCAN1, DPH7, CLPTM1L, NPHP1,
PTK2B, PHKG2, ACOT11, TXNRD2, UNC79, REXO1L2P, INSM2, NUDT18, CLP1, ZFX, LPCAT2, CNOT1, TRDMT1, EID2B, CTCFL, TMEM132B, IFNA1, TMEM259, ADAP1, NDUFC2-KCTD14, ZNF653, TRIM54, FCGR1BP, MACC1, IGF2,
LGALS8, FAM53B, IKZF3, ZNF277, ATP5MK, LARGE2, VAT1L, SLC28A3, WDR46, LINC02897, MILR1, MOCS1, MEF2A, F13A1, CES5A, CABP5, BCLAF1, SENP8, E2F3, NEK3, DMTF1, HSD17B6, VSIG4, PLP1, SUN1,
P4HB, IFNA16, TRIM25, LLGL2, NLGN3, ENTREP1, SNAPC3, NAPA, NKX2-3, STAM2, SACK1B, HELZ, MAGEL2, PRAMEF8, TSFM, CMPK2, H1-1, DAB1, LOXL1, NCSTN, C2CD3, ITGA7, SNX30, CREB3L1, ABCC12,
EXOC2, BRCC3, KLF15, DYNC2LI1, SAA2-SAA4, PRR5, THSD1, CSRNP3, HMBOX1, TNF, GTF2A1, TMC2, HDAC9, GNG2, MRPS35, ANKRD44, MYO10, SYS1, FHIP1A, EDNRB, OGDHL, ERC2, ARHGEF2, PLSCR2, ELSPBP1,
SEC22A, CSMD3, TRAM1, EIF2AK1, LRRC4C, GYS2, LY6K, SEC24B, TRAF4, NMNAT2, MOB3C, COMT, INTS9, GIT2, ERG, PPP1R13L, LILRA1, ACVR1C, SPACA4, YTHDC2, APOA4, ZRANB2, PRSS35, SNX5, LINC02901,
ZNF74, LINGO2, KRTAP5-7, SHQ1, CAVIN4, MS4A14, ZSCAN31, TMEM183BP, UPK2, TENT5D, IFIT2, RANBP17, TAFA1, KAAG1, TBC1D21, FOXO3, IFT20, ZNF548, NEK6, PLA2G4D, SORD, CDC20B, INAVA, ETV4, DERL3,
TREX1, METAP1D, MESP1, CD207, AP1G2, ALG14, USP8, PIK3R1, ITIH1, AKR1C2, PLXNA2, RDH10, CGB8, DLG5, MFHAS1, RNF217, CGB5, P2RY12, LIG4, RMP64, PAGE5, CPNE6, FZD10, TMEM273, GNAL,
TMEM267, CLIC3, C20orf202, ACSM1, PEF1, MEMO1, NHLRC1, PPP1R1B, MYG1, ZNF567, SLC38A10, TRPV5, SPRING1, IFITM2, EPPIN, CNTN4, DNAJC24, INHBE, MYO1B, CYP2E1, OR2H1, GRB10, SH2D4B, ADISSP, NUBPL,
SASS6, SIPA1L3, LYPD5, GGTLC2, CRCT1, SPINT1, NCF4, RERE, DUSP21, COA4, SPACA5B, CSH2, BPI, SELP, SHROOM1, C4A, OPN3, SST, UBE2B, WWP1, FAM234B, LRRK2, MAVS, MFAP5, CASP8,
NUTM2G, SNAP25, MLIP, FAM111A, RNASE7, MAPKBP1, BGLAP, SORBS2, DNMT1, RAB40A, IFTAP, FOXD4L3, COG3, HLA-DRB5, DNAJC21, KRTAP12-1, NLRC3, PATL1, CGB3, MUSK, TRIM14, HECW1, ARPC5, CCDC117, LSM2,
LRIT2, KRTAP4-8, DNAH7, HNRNPC, EIF4E3, CSTL1, KRTAP10-10, DEFB132, DUSP10, FBXL18, MLKL, POLR3GL, PTPN2, BDH1, CALY, APOL4, OVOL1, BLID, FBXW8, BLOC1S4, HYKK, SFXN1, SCNN1A, PGBD5, ZNF619,
SLC9D1, SLC4A4, SPACA5, HFE, CD72, STXBP4, SLC6A9, ILKAP, EMC7, CRY2, ESRRG, IRF7, ZNF322, CCR7, PGBD2, DDX25, SOCS3, LHFPL2, CINP, EGFR, CDK10, CYP21A2, ADGRL4, COL18A1, FLT1,
CASP5, SCGB3A1, MAFK, SPATA31F1, ZBBX, ACSM5, MTA3, UROD, GSTM3, ELK3, NCAM1, CYB5B, SENP6, PINK1, ITGB6, COTL1, CEP78, DHX33, GPR183, BRMS1L, MEI1, TAFA4, PTBP1, TFPI, SLCO2B1,
GPR18, PTH1R, RCBTB1, MAP3K7CL, NEURL1, GEMIN6, RPL36A, CCDC63, PBX3, PDE6A, PGBDF, TMEM218, CCR3, CAPN9, ZNF415, ZKSCAN4, ZNF614, TBC1D3F, PPBP, ZNF674, ZBTB7B, PPA2, SLC23A2, CYB561D2, FAM9A,
ZNF568, SF3B5, NUTM2F, DBNDD1, XKRYP7, SIGLEC5, ACRBP, PLAUR, RGN, FBXW12, TMEM79, XPO4, IFT81, RAB37, MCHR2, TUBB, FAM25G, KCNJ14, LRRC23, TRAPPC10, CPA2, PLPPR1, CRYGN, GP9, LTA,
KRTAP5-5, FXYD6-FXYD2, ZNF141, COLEC11, PLAT, GPBAR1, LALBA, MMD2, PGF, DESI2, CCL14, ARSG, METAP2, SSR1, TIPE1, GPRC5C
